ZNF679 (zinc finger protein 679)
Homo sapiens, ChEA3 tissue library, brain

Content: genes co-expressed with the factor in samples of this tissue

Co-expressed genes (300):
SEM1P1, GS1-388B5.4, AC007383.6, OR2B2, AC007064.22, RP11-402L1.12, PPIAP24, RP11-876N24.1, AP000620.1, RP11-251G23.2, ICE2P1, SLC38A8, BTF3P5, PTGES3L-AARSD1, RP11-815N9.2, MTND2P13, CFAP52, OR8F1P, RP11-561N12.2, HNRNPA1P66, USP12PX, ARSLP1, EEF1A1P36, SULT1C2, SMARCE1P3,
CCDC71, SUB1P3, RP11-229P13.27, RP11-73M18.11, POM121L14P, SMIM10, COX7BP2, PTGES3P3, TREX1, GAPDHP52, CTC-308K20.3, CTB-31N19.4, SBDSP1, KLF7P1, RP11-12A20.6, RP11-50D9.1, RP11-307O1.1, ST13P10, CLLU1, RP11-778D9.4, OR5AC1, TRBV7-4, CTA-313A17.2, TADA2A, KLC3,
SLC13A3, RP11-299L17.1, RALB, NDUFA5P7, RP11-329A14.1, MGMT, RPL6P7, RP11-448N11.2, MKRN2OS, DNAJC19P9, EIF4A1P4, POLM, AC016831.5, PARP1P1, RPS14P4, GNRHR2P1, CCDC102A, RP11-77H9.1, OR13I1P, RP4-778K6.1, RP11-140C5.3, BEND2, TMEM120A, ZNF736P7Y, CRYBB1,
RP11-463O9.1, WDR73, KRTAP9-6, VAMP8, C8orf44-SGK3, NBR2, A1BG, TLR7, GALNT4, MRPS11P1, TRAPPC2B, RNF169, TCF7, REXO4, NUDT2, MED18, RP1-309K20.6, DNAAF6, CTD-2186M15.1, RPL21P129, THAP9, RPL6P21, MASP2, MTATP6P2, RP11-447H19.4,
LRRC27, CENPW, ZNF239, NPM1P48, PKD2L2, RPS2P48, RPS15AP24, LYLDT1, ADI1, DERA, RP11-414C16.1, RGS13, TCEA1P4, FHL2, NPRL3, DCTPP1, PAXIP1, MS4A1, ARL5C, RP11-729L2.2, CATSPERH, CHCHD3P3, RP11-748L13.2, PARP4P2, TPO,
AL928654.7, LRRC37A6P, LLGL2, RP11-405A12.1, NAP1L4P3, GCSHP3, CRIPTO3, EIF4E2P2, MRPS10, ZNF675, EEF1B2P6, HNRNPA3P1, CXCR6, U47924.6, ZNF284, RPS15AP1, RP11-62E14.2, HYAL4, TPSG1, SLC27A5, POMP, RBM42, GIMAP2, GTSF1, AKAP7,
RFC3, BOLA2, SLC26A8, BCL3, TMEM14B, BORCS7-ASMT, NFAM1, ZNF233, RHOXF2B, SLC39A1, RPS10P3, LRTOMT, NEIL2, AC005539.2, SS18L2, NPM1P35, AC074117.13, NPIPB15, AC006539.2, MRPL19, RWDD4P1, BST1, MRPL36, NACAP8, APRT,
MAGOHB, FGFBP3, SLC60A2, CD33, RP11-1094M14.7, NPM1P9, RPL26P19, BCL2L14, RP11-44M6.3, KRT42P, BBC3, CELA2A, RELL1, VMA12, TMA7, OR1AB1P, RPS15AP5, MOCS1, C1orf52, YAE1, TWF2, RPL17P41, LAP3P2, CBLL2, RPS15AP11,
RP11-333E13.4, AMACR, UQCRQ, RP3-454G6.2, TMEM11, ECHDC3, SHQ1, SEPTIN14, RP11-163E9.2, VRK2, H2AC19, RPS7P5, MYO3B, WNK4, RWDD4P2, MTFMT, RP11-172F4.2, CITED4, RPS18P13, PPP2R5A, NLRP2, LRRC42, CIMIP5, EIF3LP1, HUS1,
YJU2, RP11-64K7.1, PCGF6, CYP4F34P, RP11-3J11.1, COMMD5, TMPOP2, CH17-264B6.3, IFITM3, KPNA1, ACOT8, NUBP1, RP11-395A23.1, EIF3D, GAPDHP20, WNT9B, RPL23, HMGB1P8, RP11-767N6.2, RPL12P6, LOC102724594, BCL2L15, AQP11, CLPTM1L, TTC38,
RPS17P2, FGF16, DUSP23, CKLF, AARSD1, RP11-267J23.1, RP11-295P22.3, MS4A10, PEX13, RPL6P30, TXN, PRTG, CBX3, AC016712.2, MCEE, ZIC3, WWOX, UQCR11, PGAM1P10, CFAP119, UBE2D2, CIBAR1P2, TMC7, TMEM91, PLA2G2C,
TOMM5, MAGEA10, DPH1, RP11-29H23.5, PDCL3, BOLA3P4, MKRN9P, MPST, SNRPA1, WDSUB1, ZNF414, R3HCC1L, DHX34, LRRC74B, NR2C1, CTB-167G5.6, EBNA1BP2, ZC3H11B, RAD51C, CBR4, CTD-2245F17.3, RP4-738P15.4, RPL23AP75, RP4-575N6.2, TSPY10
